Organism: Gallus gallus
Source: Gene Ontology annotations
Aspect: cellular component
Evidence codes: IBA biological aspect of ancestor; IEA electronic annotation

Genes annotated directly (2):
- RAP1B (RAP1B, member of RAS oncogene family): is active in, IEA
- SYT9 (synaptotagmin IX): is active in, IBA | located in, IEA

Genes annotated directly: located in, IEA (4):
- SCG2 (secretogranin II)
- SPX (spexin hormone)
- SYT4 (synaptotagmin 4)
- VPS13A (vacuolar protein sorting 13 homolog A)

Genes annotated directly: is active in, IBA (4):
SYT13, A0A8V1AB59, SYT8, SYT1

Further genes annotated to more specific terms (15):
A0A8V0YDX3, ADAM8, ADRB1, CACNA2D1, DMXL2, DVL1, FZD8, GHRL, IGF1, NPY, PDYN, PENK, PLCB2, STXBP5L, VPS13C

GO term: dense core granule
Electron-dense organelle with a granular internal matrix; contains proteins destined to be secreted.
Identifier: GO:0031045
Synonyms: dense core vesicle
Parent terms: is a secretory granule
Child terms with annotated genes: dense core granule membrane (3); dense core granule lumen (5); neuronal dense core vesicle (16)
